LYRM7
Homo sapiens, miEAA, miRTarBase mature

microRNAs (84):
hsa-miR-6891-3p, hsa-miR-6843-3p, hsa-miR-6072, hsa-miR-892a, hsa-miR-4775, hsa-miR-5571-5p, hsa-miR-6832-5p, hsa-miR-3170, hsa-miR-411-5p, hsa-miR-1228-3p, hsa-miR-192-5p, hsa-miR-4794, hsa-miR-4716-5p, hsa-miR-23b-5p, hsa-miR-6783-3p, hsa-miR-340-3p, hsa-miR-484, hsa-miR-3663-5p, hsa-miR-466, hsa-miR-4672, hsa-miR-193b-5p, hsa-miR-372-5p, hsa-miR-6124, hsa-miR-6131, hsa-miR-371a-5p,
hsa-miR-574-5p, hsa-miR-5587-5p, hsa-miR-3646, hsa-miR-1305, hsa-miR-619-3p, hsa-miR-371b-5p, hsa-miR-1343-3p, hsa-miR-432-5p, hsa-miR-329-3p, hsa-miR-1227-3p, hsa-miR-498-5p, hsa-miR-362-3p, hsa-miR-3686, hsa-miR-4742-3p, hsa-miR-6855-5p, hsa-miR-455-5p, hsa-miR-3713, hsa-miR-664a-5p, hsa-miR-6848-3p, hsa-miR-4778-5p, hsa-miR-23a-5p, hsa-miR-3155a, hsa-miR-3148, hsa-miR-501-5p, hsa-miR-30e-5p,
hsa-miR-3978, hsa-miR-373-5p, hsa-miR-215-5p, hsa-miR-3155b, hsa-miR-603, hsa-miR-21-5p, hsa-miR-2113, hsa-miR-6827-3p, hsa-miR-223-5p, hsa-miR-548g-3p, hsa-miR-136-5p, hsa-miR-4715-3p, hsa-miR-4781-3p, hsa-miR-515-5p, hsa-miR-6870-3p, hsa-miR-150-5p, hsa-miR-5196-3p, hsa-miR-939-3p, hsa-miR-6852-5p, hsa-miR-6890-5p, hsa-miR-6867-5p, hsa-miR-519e-5p, hsa-miR-7851-3p, hsa-miR-4793-5p, hsa-miR-8485,
hsa-miR-629-3p, hsa-miR-6765-3p, hsa-miR-1468-5p, hsa-miR-4735-5p, hsa-miR-616-5p, hsa-miR-590-3p, hsa-miR-3941, hsa-miR-6801-5p, hsa-miR-4719
